# MP_ABNORMAL_HEPATOCYTE_MORPHOLOGY

Organism: Mus musculus
Source: MSigDB 2026.2.Mm, Mammalian Phenotype Ontology

any structural anomaly of the main structural specialized epithelial cells which normally organize into interconnected plates called lobules

Members (160):
Aass, Abcb10, Abcb11, Abcb4, Abcg2, Abl1, Acad8, Acbd5, Acot12, Acox1, Acsm3, Ada, Adam29, Agl, Ahr, Akt1, Alms1, Amfr, Arg1, Arsg, Atf4, Atg5, Atp7b, Bccip, Bcs1l,
Bin3, Birc6, Bpnt1, Brd4, Cblif, Cbs, Cdkn1b, Cebpa, Cftr, Clca2, Cln3, Cluh, Colgalt1, Cox14, Cp, Creld2, Crp, Cthrc1, Cyp2e1, Dguok, Egfr, Entpd5, Ercc1, Ercc4, Ercc5,
Esrp2, Fah, Fan1, Fas, Fasl, Foxm1, Gfer, Ghitm, Glb1, Glmp, Golga2, Golm1, Gpam, Grn, Gsk3b, Gstz1, Gtf2ird1, Hadha, Hexa, Hexb, Hgf, Hgsnat, Hhex, Hint2, Hjv,
Hmgcl, Hnf1a, Hr, Ikbkb, Iqgap2, Jak1, Jarid2, Jun, Kif12, Kmt2b, Krt18, Krt8, Lgals3, Lif, Lipa, Lrp1, Mad2l1bp, Man2b1, Man2c1, Manba, Map2k4, Mdk, Mfsd1, Mmut, Mpv17,
Mrps12, Mrs2, Mst1, Naglu, Ncoa6, Ncor1, Nos1, Nos3, Npc1, Nr1h4, Nwd1, Pdss2, Pemt, Pex11a, Phip, Pitpna, Pkd1, Pmm2, Polg, Ppara, Pparg, Pptc7, Pros1, Psap, Ptcd1,
Pygl, Raf1, Rb1, Rb1cc1, Rela, Rgn, Rps6, Rtn4rl1, Scp2, Serac1, Sesn2, Sidt2, Sik3, Sirt7, Skp2, Slc13a5, Slc22a5, Slc25a47, Slc27a5, Slc30a10, Sod2, Sox17, Sucla2, Tab2, Them4,
Tk2, Tlr2, Tlr4, Ttc7, Twist2, Twnk, Tysnd1, Vps54, Vti1b, Wasf1

Exact source: MP:0000607
